# ventral cibarial sense organ neuron

Organism: Drosophila melanogaster
Source: Alliance of Genome Resources curated wild-type expression

Gustatory receptor neuron that innervates the ventral cibarial sense organ of the adult pharynx.

Genes expressed here (13):
- Gr43a (Gustatory receptor 43a): (adult stage, in situ reporter) PMID:23178127
- Ir11a (Ionotropic receptor 11a): (adult stage, in situ reporter) PMID:30315166
- Ir20a (Ionotropic receptor 20a): (adult stage, in situ reporter) PMID:30315166; (adult stage, in situ reporter) PMID:25123314
- Ir56a (Ionotropic receptor 56a): (adult stage, in situ reporter) PMID:30315166
- Ir76b (Ionotropic receptor 76b): (adult stage, in situ reporter) PMID:30315166
- Ir7a (Ionotropic receptor 7a): (adult stage, in situ reporter) PMID:30315166
- Ir94a (Ionotropic receptor 94a): (adult stage, in situ reporter) PMID:25123314; (adult stage, in situ reporter) PMID:30315166
- Ir94b (Ionotropic receptor 94b): (adult stage, in situ reporter) PMID:30315166
- Ir94c (Ionotropic receptor 94c): (adult stage, in situ reporter) PMID:30315166
- Ir94h (Ionotropic receptor 94h): (adult stage, in situ reporter) PMID:30315166; (adult stage, in situ reporter) PMID:25123314
- mtt (mangetout): (adult stage, in situ reporter) PMID:19564899
- nompC (no mechanoreceptor potential C): (adult stage, in situ reporter) PMID:34758309
- Tmc (Transmembrane channel-like): (adult stage, in situ reporter) PMID:27478019

Further genes annotated to more specific terms (4):
Gr66a, Gr22e, Gr9a, Gr28b

Identifier: FBbt:00110883
Synonyms: VCSO GRN
Parent terms: is a sensory organ cell; is a gustatory receptor neuron of the adult pharynx
Child terms with annotated genes: ventral cibarial sense organ neuron of proximal sensillum (3); ventral cibarial sense organ neuron V5 (1)
